Phenotype: cell endomembrane physiology variant
Species: Caenorhabditis elegans
Database: WormBase phenotype annotations
Description: Animals exhibit variations in any physical or chemical process required for the composition, component distribution, or other aspect of membranes of within the cell, compared to control animals.
Identifier: WBPhenotype:0001966
Parent terms: is a cell membrane physiology variant

Genes whose perturbation gives this phenotype (2):
- tat-1 (Phospholipid-transporting ATPase tat-1): (allele) WBPaper00037899
- chat-1 (CDC50 family protein chat-1): (allele) WBPaper00037899
